thiamine biosynthetic process
Pseudomonas aeruginosa PAO1, Gene Ontology annotations

The chemical reactions and pathways resulting in the formation of thiamine (vitamin B1), a water soluble vitamin present in fresh vegetables and meats, especially liver.

Identifier: GO:0009228
Synonyms: thiamin anabolism; thiamin biosynthetic process; thiamine biosynthesis; thiamine formation; thiamine synthesis; vitamin B1 biosynthesis
Parent terms: is a thiamine metabolic process; is a primary alcohol biosynthetic process; is a thiamine-containing compound biosynthetic process
Aspect: biological process
Evidence codes: IBA biological aspect of ancestor; IEA electronic annotation

Genes annotated directly (1):
- dxs (1-deoxy-D-xylulose-5-phosphate synthase): involved in, IEA

Genes annotated directly: involved in, IEA; IBA (6):
- PA3513 (hypothetical protein)
- thiC (thiamine biosynthesis protein ThiC)
- thiD (phosphomethylpyrimidine kinase)
- thiE (thiamine-phosphate pyrophosphorylase)
- thiG (thiazole synthase)
- thiL (thiamine monophosphate kinase)
